Organism: Homo sapiens
Source: Harmonizome dataset GO Biological Process Annotations 2023
Set type: biological process
Association: gene-biological process associations from curated gene annotations
Measurement: association by literature curation

Genes (11):
- ABCD1 (ATP binding cassette subfamily D member 1)
- APOE (apolipoprotein E)
- DGAT2 (diacylglycerol O-acyltransferase 2)
- ENPP7 (ectonucleotide pyrophosphatase/phosphodiesterase 7)
- INS (insulin)
- MLXIPL (MLX interacting protein like)
- POLD1 (DNA polymerase delta 1, catalytic subunit)
- PRKAA1 (protein kinase AMP-activated catalytic subunit alpha 1)
- PRKAA2 (protein kinase AMP-activated catalytic subunit alpha 2)
- SIRT1 (sirtuin 1)
- XBP1 (X-box binding protein 1)

Gene list: fatty acid homeostasis
Any process involved in the maintenance of an internal steady state of fatty acid within an organism or cell. (Gene Ontology, GO_0055089)
Link: http://amigo.geneontology.org/amigo/term/GO_0055089
